Organism: Homo sapiens
Source: Gene Ontology annotations
Aspect: biological process
Evidence codes: IEA electronic annotation

Genes annotated directly (1):
- POLB (DNA polymerase beta): involved in, IEA

Further genes annotated to more specific terms (1):
- SIRT1 (sirtuin 1)

GO term: pyrimidine dimer repair
The repair of UV-induced T-T, C-T and C-C dimers.
Identifier: GO:0006290
Parent terms: is a DNA repair
Child terms with annotated genes: pyrimidine dimer repair by nucleotide-excision repair (1)
